NS1619
Homo sapiens, DGIdb

Targets (5):
- CYP1A2 (cytochrome P450 family 1 subfamily A member 2): DTC
- CYP2C19 (cytochrome P450 family 2 subfamily C member 19): DTC
- CYP2C9 (cytochrome P450 family 2 subfamily C member 9): DTC
- KCNMA1 (potassium calcium-activated channel subfamily M alpha 1): activator; GuideToPharmacology
- KCNU1 (potassium calcium-activated channel subfamily U member 1): activator; GuideToPharmacology
